# 5-methylcytosine catabolic process (GO:0006211)

Organism: Danio rerio
Source: FishEnrichr library GO Biological Process GeneRIF Predicted zscore
Set type: genes predicted for the term from their co-expression with genes already linked to it

Genes (33):
twsg1a, LOC100149700, opn4.1, smad3a, nr4a3, notch1b, tfpi2, mul2, pcdh15a, robo4, asic1a, il6st, heg1, scube1, eng, abrab, draxina, tgfb1a, socs3a, avpr1ab, fosl2, kdr, egfra, dll4, rhoua,
egfl7, mef2cb, hsp90aa1.2, spred2b, flt1, cdh5, pth4, ldb2a
